Organism: Mus musculus
Source: miEAA, GO Annotations indirect mature

microRNAs (87):
mmu-miR-1198-5p, mmu-miR-122-5p, mmu-miR-124-3p, mmu-miR-125a-5p, mmu-miR-125b-5p, mmu-miR-129-1-3p, mmu-miR-129-2-3p, mmu-miR-129-5p, mmu-miR-138-5p, mmu-miR-146b-5p, mmu-miR-155-5p, mmu-miR-15a-5p, mmu-miR-17-5p, mmu-miR-181a-5p, mmu-miR-1896, mmu-miR-1897-5p, mmu-miR-1955-5p, mmu-miR-195a-5p, mmu-miR-1962, mmu-miR-199a-5p, mmu-miR-19b-3p, mmu-miR-1b-5p, mmu-miR-200a-3p, mmu-miR-204-5p, mmu-miR-210-3p,
mmu-miR-217-5p, mmu-miR-22-3p, mmu-miR-26a-5p, mmu-miR-28a-5p, mmu-miR-28b, mmu-miR-28c, mmu-miR-297a-5p, mmu-miR-29b-3p, mmu-miR-3057-5p, mmu-miR-3064-5p, mmu-miR-3076-5p, mmu-miR-3085-3p, mmu-miR-3087-3p, mmu-miR-3089-5p, mmu-miR-3090-3p, mmu-miR-3099-3p, mmu-miR-30e-5p, mmu-miR-3110-5p, mmu-miR-3113-5p, mmu-miR-340-5p, mmu-miR-342-3p, mmu-miR-344d-3p, mmu-miR-344e-3p, mmu-miR-3470b, mmu-miR-34a-5p,
mmu-miR-34b-5p, mmu-miR-351-5p, mmu-miR-362-5p, mmu-miR-375-3p, mmu-miR-377-3p, mmu-miR-410-3p, mmu-miR-425-5p, mmu-miR-465a-3p, mmu-miR-465b-3p, mmu-miR-465c-3p, mmu-miR-466d-5p, mmu-miR-466h-5p, mmu-miR-466i-5p, mmu-miR-466j, mmu-miR-466k, mmu-miR-466l-3p, mmu-miR-466l-5p, mmu-miR-466m-5p, mmu-miR-466n-5p, mmu-miR-466q, mmu-miR-484, mmu-miR-485-5p, mmu-miR-494-3p, mmu-miR-5107-5p, mmu-miR-5123,
mmu-miR-5125, mmu-miR-5130, mmu-miR-541-5p, mmu-miR-669m-5p, mmu-miR-670-5p, mmu-miR-681, mmu-miR-693-3p, mmu-miR-758-3p, mmu-miR-7b-5p, mmu-miR-874-3p, mmu-miR-879-5p, mmu-miR-9-5p

microRNA set: regulation of glucose metabolic process (GO:0010906)
